PMC6875376-8962682.f1.xlsx-IR Related gene-I R Related Gene INSR
Homo sapiens, Enrichr library Rummagene kinases

Study: PMC6875376
Set type: gene sets mined from supplementary tables of open-access papers
Resource: https://rummagene.com/

Genes (67):
ADM ADORA2A ADORA2B AGT AKT1S1 ALOX5 AOC3 ATF3 BCL2 CASP3 CAV1 CCL18 CCL2 CCL3 CCL3L1 CCL3L3 CDKN1A CXCL1 CXCL2 CXCL3 CYBB EDN1 EGF EGR1 EPO
FGF2 GPX1 HBEGF HGF HIF1A HMOX1 HSPA8 IL10 IL1A IL1B IL6 IL6ST LCN2 MAPK14 MAPK8 MAPK9 MMP9 MPO MYD88 NFE2L2 NOS2 NOS3 PLAT PPARA PPARG
PTEN PTGS1 PTGS2 RELA SELE SIRT7 SLC9A1 SOCS1 SOD1 SOD2 STAT3 SULT1E1 THBS1 TICAM1 TLR2 TLR4 TNF
